# CXXC4 (CXXC finger protein 4)

Organism: Homo sapiens
Source: ChEA3 tissue library, circulatory
Content: genes co-expressed with the factor in samples of this tissue

Co-expressed genes (300):
RP11-415I12.2 LRRC53 LDB3 GPD1L RP11-65E10.1 ASB2 TRDN SLC27A6 SMYD1 TNNI1 ZNF75BP ERBB4 RP11-1081M5.3 CORIN LRRC10 RBFOX1 HSPB3 FITM2 CASQ2 FPGT-TNNI3K BMP7 CACNB2 PGAM2 RP11-93L14.1 RP4-809F4.1
DPY19L2 NDUFAF4P4 RP11-701H24.9 BMP5 LRRTM3 TLCD4 RP11-812D23.1 EGFEM1P MB CAMK2A PGM5 BCO2 DPY19L2P1 CHRM2 ANO5 WNK2 SLC4A3 REEP1 ASPG TNNI3K ADCY5 SLC8A1 CCDC141 RP11-310K10.1 GABRA4
MRPS36P4 RP4-597J3.1 KCNH2 TNNT2 PPM1L MTUS2 SORBS2 EPHX2 ADPRHL1 MYL3 SGCD PLCXD3 FBXO40 ZFHX3 C10orf71 AC006461.2 KLHL24 GS1-165B14.2 RP1-102G20.2 TBX20 SYDE2 ATP1A2 OBSCN NEBL RP11-56H7.2
TMEM65 SPHKAP PIP5K1B C14orf180 MLYCD HLF ESRRG SLC5A1 MYBPC3 FBXO15 MYOM3 RNF207 SRL PPP1R3A KLHL31 PDE4DIP KIF1A DMD SPTLC3 NMRK2 SNX2P2 GPR52 MAOB TMEM182 IRF5P1
FEZF2 RYR2 SMPX CTNNA3 SOX5 AKAP19 UBR3 RABGAP1L MYL4 HFM1 AC024067.1 TCAP FABP3 DHRS7C TPRXL PPP1R9A ANK2 PPARGC1B PPP1R1C ZNF471 VWC2 TBX5 TAC4 PTP4A3 HRC
CH17-472G23.4 ABCC9 ZPBP CDK18 PPP1R12B TTN NHLRC2 MEF2A RBM24 PXDNL NBEA INTU CCDC169 RP11-203L2.3 ACE2 POTEC MLIP BMS1P2 DES CYP2J2 ATP9B FAM228B RP11-578F21.1 RP4-775D17.1 BEST3
TAS2R12P GJA3 RP11-415D17.1 KRT8P24 GFRA1 LRRC77P ACOT11 PLN SPTB SCGN FHOD3 NDRG2 MITF PAIP2B PIK3R1 GAB1 USP2 GRXCR2 MPPED2 FGF12 MICAL3 CERS6 HCN4 CLASP2 SORBS1
F8 USP13 ZNF559-ZNF177 RAP1GAP2 ZNF264 DPY19L2P2 SPP2 PKP2 CKMT2 TXLNB PRKAA2 PLEKHA5 JPH2 ATP2A2 RGS6 CCDC144BP PRDM5 MTATP6P22 FSIP2 SLMAP NDUFS1 REPS2 TMEM212 TSPOAP1 DCUN1D2
PRDM16 CECR7 ITGA9 STOX2 KCNJ8 EFHC1 ART3 KRT8P51 PDZD2 ADHFE1 RHEBP3 NDUFB4P6 SOX6 CCDC122 PARM1 RDH16 ACTC1 MYOM2 MTCO1P46 FCRL5 GPR17 MAGI2 HIPK3 SLC25A4 MYH7
DLG2 ZC3H6 KIAA1328 NT5C1A TRPM7 ZNF808 GRIA1 CBX7 PANK1 TRIM55 WDPCP CCDC160 ADAMTS5 SZT2 NOPCHAP1 IGSF9B PER3 ASAH1 CLN5 ZSCAN30 ZNF91 SRD5A1 TACC2 L3MBTL4 FRK
KCTD9P4 MYZAP PPM1A MIPOL1 MYOM1 ZNF280D LAMA2 UNC45B MTCO3P19 FBXL4 ASTN2 CNTNAP2 RP11-108A14.2 UGT1A7 KRT18P60 KANSL1L LECT2 PLCB4 LRRC39 RPS4XP5 PRSS42P LCLAT1 PLA2G5 CYP46A1 IP6K3
LARGE1 ORC4 KPNA5 SYCP1 MTND1P21 IGLV3-27 CHP2 ZNF106 ATP1A3 NPPA C1orf105 PDE3A KCNQ1 GPX3 POM121L13P ADAMTSL3 MYOZ2 SLC16A12 KCNJ5 ASB11 CYP4F11 SCART1 CASZ1 SYNPO2L RP11-749H20.3
